Gene list: TG(18:2(9Z,12Z)/22:0/20:2n6)
Species: Homo sapiens
Database: Harmonizome dataset HMDB Metabolites of Enzymes
Link: http://www.hmdb.ca/metabolites/HMDB52473
Set type: metabolite
Association: protein-metabolite associations by manual literature curation
Measurement: association by literature curation

Genes (34):
CD36 MTTP APOA4 LIPC APOA5 DGAT2 PNLIPRP2 CPT1A CEL APOE PLB1 LIPG CPT1B PNPLA3 P4HB APOB PNPLA4 APOC3 MOGAT2 DGAT1 SLC27A1 MOGAT1 LIPE CES1 CETP
PNLIP PNLIPRP1 APOA1 MGLL MOGAT3 LIPF LIPA CPT2 LPL
